Organism: Mus musculus
Source: Gene Ontology annotations
Aspect: molecular function
Evidence codes: IEA electronic annotation; ISO sequence orthology

Genes annotated directly (4):
- Nucleolin (nucleolin multifunctional protein): enables, IEA; ISO
- Setmar (SET domain without mariner transposase fusion): enables, ISO
- Srsf1 (serine and arginine-rich splicing factor 1): enables, IEA; ISO
- Topors: enables, IEA; ISO

GO term: DNA topoisomerase binding
Binding to a DNA topoisomerase.
Identifier: GO:0044547
Parent terms: is a enzyme binding
